Organism: Homo sapiens
Source: ChEA3 tissue library, skin
Content: genes co-expressed with the factor in samples of this tissue

Co-expressed genes (300):
RP11-445O16.2, TPTE2P3, OR2H2, PGAM3P, CEACAMP9, RPS24P1, RP11-20I20.1, SRIP3, AC090960.1, AC002400.1, RP11-343C2.9, RP11-731D1.1, MTATP6P15, GNMT, PRDX2P1, RP11-529F4.1, RPL29P32, SLC25A51P1, RP11-759F5.1, AL590762.10, RP11-184I16.3, AC139712.1, CCNYL3, RP11-754I20.3, CPSF4L,
CORT, TLE1P1, RP11-152C15.1, TCF3P1, FRAT1, GLULP6, RP11-699A7.1, RP11-322A17.1, RP11-30P21.2, ZNF77, RP11-139G7.1, SEPTIN7P4, UBQLNL, AC016724.6, PSMA2P1, RPS2, BCRP4, RP11-250H24.6, ST13P15, RP11-758G22.1, RPL36AP45, RNF40, HOXB9, RP11-65B7.2, RP11-618P13.1,
WDR88, CTD-2298J14.1, E2F6P4, UQCRHP2, RP6-24A23.6, NAP1L4P3, MNX1, AC129492.1, IRS4, C1QL4, AC009961.2, THAP11, EIF4E2P1, RNPS1P1, POU4F1, GATA4, GTF2F1, AMOT, HMGN2P31, BIRC8, CTD-2206G10.2, SLC10A5, RP11-421N8.1, DHX30, ARF1,
PRPF19, CNN2P9, HMX1, ZNF768, RPL35AP30, SPDYC, TMPRSS9, RBBP7, RHOXF1P3, AC018634.9, NKX2-5, MRPL38, LBX1, COX5BP2, CPB2, RP11-178L8.4, RPA2P2, OR2B6, CDX2, HOXA5, LMAN2, AIFM1, ELL2P3, UMPS, ENPP4,
H3P41, NKX3-2, RP11-746P2.3, UBE2L2, HOXD13, HMGN1P35, ADM5, RP11-80H5.5, EEF2, RP4-740C4.5, BARHL2, MAZ, C1orf35, PDXP, IFITM4P, RP11-292K15.2, CIMAP1D, PDX1, TCP11L1, RP11-449L13.2, MIF, CBX6, PRDM13, FANCA, SKA2P1,
RP11-137F15.1, LA16C-60H5.7, CCDC54, CCDC106, TRMT2A, PPP4C, PYCR2, P2RX2, RP11-419M24.5, CEACAM4, DNAJA3, CHERP, SPATA22, TSSK3, RPL29, KARS1P2, RP11-345F18.1, RP11-231P20.5, CSNK1E, TBL3, BORCS6, RP11-730A19.9, PDHA2, DHFR, SIGMAR1,
MACROD1, HOXC10, POLD1, CEP85, ELP6, DEFB109A, SIMC1, DARS2, KB-1027C11.4, RADX, AKR1B1P2, SHISA8, WDR6, PPP1R16A, ZNF205, USP19, EFTUD2, TMEM198, SSRP1, SUV39H1, CTU2, GPS1, RP11-750I4.2, CEACAMP8, GHDC,
PPT2, SETP2, PFN1P10, RPS6P25, RGL4, CTD-2576F9.1, TMUB1, PCOTH, HOXB6, TUBGCP2, RANGAP1, TSSK6, SERPINE3, SETD1A, AK2, ZNF574, PIGQ, PARP1, U2AF2, UPF1, PLEKHA3P1, SF3A2, DVL2, B3GALNT1P1, TRAP1,
INO80E, TMEM115, NEURL4, GLA, SMIM45, TAOK2, AKR1B1P1, CLUH, HNRNPCP2, RP11-335F8.2, HDAC1, FNDC8, TOM1L2, RASIP1, GSTM3P1, EEF1A2, PAQR4, GRK6, PSAT1P1, KHSRP, RP11-158I3.1, TCOF1, CIZ1, INTS1, ZNF703,
TGIF1P1, HMGN2P28, DUS1L, TUFM, LRFN1, DYNC2I2, OGFR, GPC5, CCT7, SUMO2P17, GBX1, TBC1D9B, SETP16, CTB-52I2.4, CDK16, AL356585.1, AL356585.2, ST13P21, CASKIN2, IRAK1, H2AZP1, RP11-589F5.4, PRKCSH, AC006153.3, GRIK4,
HEY1, POM121L10P, TRABD, RP11-424C20.2, PTCD1, CEP131, TMEM250, EIF5A, RPL4, MYBL2, ADCK2, MCIDAS, RP11-496I2.5, SMTNL1, MRPS34, TSC22D3, FBXL19, MCM2, VPS4A, CLUHP3, RP11-60C6.5, FASTK, RP11-5A19.5, DNAAF5, MRPL12,
EIF3C, DDX54, DCAF11, RP11-302B13.5, RP11-767L7.1, CTC-224D3.1, ATAD3A, H1-0, HCRTR1, NDUFV1, ALG12, ENTREP3, EEF1G, TMX2-CTNND1, RPL8, ELP1, HSFY3P, AC097463.1, RAD23A, SNRPB, SPINK2, HOXD10, DUSP9, RP11-119H12.5, WDR5

Transcription factor: HOXA6 (homeobox A6)
